Organism: Homo sapiens
Source: Enrichr library Enrichr Users Contributed Lists 2020
Set type: gene lists contributed by users
Resource: https://maayanlab.cloud/Enrichr

Genes (180):
CLN3 NAMPT TACC1 HSP90B2P MAGEA4 GALNT7 CALR MAGEA12 MID1 AFG3L2 PLA2G2A NFAT5 GLDC ESYT1 REG1A ZNF462 TUBA1C REG1B LAMA2 CAPN5 ADAM10 HK1 PROM1 MYO5B MAGEA3
SEMA3A UGT8 SLC38A1 PPP1CA PLCB3 MAGEA6 HSPA1A GPHN TPM1 MED13L FN1 CCT2 AKR1C1 TGIF1 GANAB IDH3B ATF7IP ETFB SERPINB1 SYNE2 NME2 MAGEA2B EIF3D PHB2 VCAN
SMAD2 ITGA9 MAGEA9B MAGEA10 LRP6 DHCR7 PAH MAGEA1 NEDD4L LGR5 AHCY LDHB YWHAQ LIMS1 VPS13A SOX9 FCGBP LAMB1 DAB2 HSP90B1 ACAA2 NUP98 SMCHD1 SMARCC2 CASP5
NDUFS6 AKT2 USP9Y MLXIP HGD COPB1 ALDH1A1 PCBP2 TMED2 TUBA1B DMD MAGEA11 DSG3 MTTP CS GNPTAB KIF1B CPNE1 MAGEA8 CEL UGT1A6 OSBPL8 ZBTB38 GALNT1 SPTAN1
SLC25A3 TMPO SLC25A13 MUC13 GBF1 KDM6A PKP2 SRCAP TM9SF3 HMGCS1 VAPA STRAP PATL1 TBX3 RNASE1 IDH2 ATP2A2 RANBP2 ANKH MDH2 SH3YL1 AKR1C3 CA12 RPL8 AKR1C4
ATXN2 CD9 PDIA3 WNK1 TTC3 ANXA5 EEA1 RPL6 NME2P1 PLEKHM1 MYL12B EPS8 KDM5A MAGEA2 UGDH CADPS ADD3 ROCK2 UGT1A1 ERBB3 UTP20 NSD1 ECH1 UTRN HYOU1
MAGEA9 EEF1D DDX6 ID2 CORO1C HIF1A CHD3 AKR1C2 NME1-NME2 LIPG EP300 MYL12A FKBP4 DST FAIM2 MYH10 SERPINA1 CASP4 MALL PTEN SPTBN1 GPX2 GSTM4 NIPBL OAT
MIB1 GLUL CPS1 ITPR2 FREM2

Gene set: rbpheno
